# oxidoreductase activity, acting on the aldehyde or oxo group of donors, disulfide as acceptor

Organism: Xenopus laevis
Source: Gene Ontology annotations
Aspect: molecular function
Evidence codes: IEA electronic annotation

Catalysis of an oxidation-reduction (redox) reaction in which an aldehyde or ketone (oxo) group acts as a hydrogen or electron donor and reduces a disulfide.

Genes annotated directly: enables, IEA (8):
bckdha.L, bckdha.S, dhtkd1.L, ogdh.L, ogdh.S, ogdhl.L, pdha1.L, pdha1.S

Further genes annotated to more specific terms (4):
- bckdhb.L (branched chain keto acid dehydrogenase E1, beta polypeptide L homeolog)
- bckdhb.S (branched chain keto acid dehydrogenase E1, beta polypeptide S homeolog)
- pdhb.L (pyruvate dehydrogenase E1 beta subunit L homeolog)
- pdhb.S (pyruvate dehydrogenase E1 beta subunit S homeolog)

Identifier: GO:0016624
Synonyms: oxidoreductase activity, acting on the aldehyde or oxo group of donors, disulphide as acceptor
Parent terms: is a oxidoreductase activity, acting on the aldehyde or oxo group of donors
Child terms with annotated genes: branched-chain 2-oxo acid dehydrogenase activity (4); oxoglutarate dehydrogenase (succinyl-transferring) activity (3); pyruvate dehydrogenase (acetyl-transferring) activity (4); 2-oxoadipate dehydrogenase activity (1)
